Organism: Drosophila melanogaster
Source: Alliance of Genome Resources disease annotations
Evidence codes: IEA electronic annotation

Associated genes (3):
- Dr (Drop): implicated via orthology, IEA based on MSX2 (Hsa), Msx2 (Mmu)
- hbn (homeobrain): implicated via orthology, IEA based on ALX4 (Hsa), Alx4 (Mmu)
- Pph13 (PvuII-PstI homology 13): implicated via orthology, IEA based on ALX4 (Hsa), Alx4 (Mmu)

Disease: parietal foramina
An inherited neural tube defect that is characterized by enlarged openings in the parietal bones of the skull, has material basis in mutation in the ALX4 gene or MSX2 gene.
Identifier: DOID:0060285
Synonyms: Caitlin marks; Catlin marks; Cranium Bifidum, Hereditary; Cranium Bifidum Occultum; Enlarged Parietal Foramina; foramina parietalia permagna
Parent terms: is a neural tube defect; is a Encephalocele
